Organism: Caenorhabditis elegans
Source: WormEnrichr library RNAi Phenotypes WormBase 2018
Set type: genes associated with a phenotype

Genes (57):
- rack-1 (Small ribosomal subunit protein RACK1)
- syf-1 (Pre-mRNA-splicing factor SYF1)
- puf-11 (PUM-HD domain-containing protein)
- pygl-1 (Alpha-1,4 glucan phosphorylase)
- cyb-3 (G2/mitotic-specific cyclin-B3)
- rnr-2 (Ribonucleoside-diphosphate reductase small chain)
- smc-4 (Structural maintenance of chromosomes protein 4)
- car-1 (Protein LSM14 homolog car-1)
- rsa-1 (Serine/threonine-protein phosphatase 2A regulatory subunit rsa-1)
- lin-5 (Spindle apparatus protein lin-5)
- zen-4 (Kinesin-like protein)
- bir-1 (Chromosomal passenger complex protein bir-1)
- gfat-1 (glutamine--fructose-6-phosphate transaminase (isomerizing))
- puf-6 (Pumilio domain-containing protein 6)
- mbk-2 (Dual specificity tyrosine-phosphorylation-regulated kinase mbk-2)
- rga-4 (Rho-GAP domain-containing protein)
- knl-3 (Kinetochore NuLl)
- rfc-4 (Replication factor C subunit 4)
- cyk-4 (Rac GTPase-activating protein 1)
- ruvb-2 (RuvB-like 2)
- puf-5 (Pumilio domain-containing protein 5)
- cgh-1 (ATP-dependent RNA helicase cgh-1)
- zyg-11 (Early embryogenesis protein zyg-11)
- taf-5 (Transcription initiation factor TFIID subunit 5)
- ran-1 (GTP-binding nuclear protein ran-1)
- dut-1 (dUTP diphosphatase)
- cpsf-2 (putative cleavage and polyadenylation specificity factor subunit 2)
- cks-1 (Cyclin-dependent kinases regulatory subunit)
- spd-5 (Spindle-defective protein 5)
- cdc-14 (Tyrosine-protein phosphatase cdc-14)
- npp-9 (Nuclear Pore complex Protein)
- pcn-1 (Proliferating cell nuclear antigen)
- sep-1 (Separin homolog sep-1)
- spd-2 (Spindle-defective protein 2)
- air-1 (Aurora kinase)
- eftu-2 (Tr-type G domain-containing protein)
- him-10 (Kinetochore protein Nuf2 homolog)
- cyp-31A2 (CYtochrome P450 family)
- cyp-31A3 (CYtochrome P450 family)
- cyp-31A5 (CYtochrome P450 family)
- sds-22 (Protein phosphatase 1 regulatory subunit SDS22 homolog)
- rga-3 (Rho-GAP domain-containing protein)
- puf-7 (Pumilio domain-containing protein 7)
- gpr-2 (G-protein regulator 2)
- ptr-2 (SSD domain-containing protein)
- ZK1127.5 (putative RNA 3'-terminal phosphate cyclase-like protein)
- mcm-6 (DNA replication licensing factor mcm-6)
- puf-3 (PUM-HD domain-containing protein)
- mix-1 (Mitotic chromosome and X-chromosome-associated protein mix-1)
- C17G10.13 (THAP-type domain-containing protein)
- gpr-1 (G-protein regulator 1)
- vrk-1 (Serine/threonine-protein kinase VRK1)
- cogc-6 (Conserved oligomeric Golgi complex subunit 6)
- gfat-2 (glutamine--fructose-6-phosphate transaminase (isomerizing))
- dao-5 (Nucleolar protein dao-5)
- tbg-1 (Tubulin gamma chain)
- air-2 (Aurora/IPL1-related protein kinase 2)

Gene set: cytokinesis fails early emb WBPhenotype:0001130
